# regulation of gene expression

Organism: Caenorhabditis elegans
Source: Gene Ontology annotations
Aspect: biological process
Further genes annotated only to more specific terms: 1430
Evidence codes: IBA biological aspect of ancestor; IDA direct assay; IEA electronic annotation; IGI genetic interaction; IMP mutant phenotype; NAS non-traceable author statement

Any process that modulates the frequency, rate or extent of gene expression. Gene expression is the process in which a gene's coding sequence is converted into a mature gene product (protein or RNA).

Genes annotated directly (72):
- hpl-2 (Chromobox protein homolog hpl-2): involved in, IMP (has input hsp-4; part of response to endoplasmic reticulum stress; has input hsp-3; part of response to endoplasmic reticulum stress; has input crp-1) PMID:24715729; IMP PMID:25467431; IMP PMID:29760282; IEA
- sel-11 (E3 ubiquitin-protein ligase hrd-1): involved in, IMP PMID:17825049
- nfya-1 (Nuclear transcription factor Y subunit nfya-1): involved in, IMP PMID:17574230; NAS PMID:17574230; IMP PMID:25873636
- hsf-1 (Heat shock transcription factor hsf-1): involved in, NAS PMID:22265419
- egl-4 (cGMP-dependent protein kinase;cGMP-dependent protein kinase egl-4): involved in, IMP (has input pde-1; has input pde-5; has input daf-11) PMID:24015261
- klf-2 (Kruppel-like factor 2): involved in, IMP PMID:28261316; IEA
- cacn-1 (Splicing factor Cactin): involved in, IMP PMID:20188721
- zip-10 (Transcription factor zip-10): involved in, IDA PMID:29664006
- atx-2 (Ataxin-2 homolog;Sm domain-containing protein): involved in, IGI with glp-1 (has input mex-3; has input rme-2) PMID:15342467; IGI with fem-1 (has input gld-1; has input rme-2) PMID:15342467; IGI with gld-1 (has input glp-1; has input mex-3; has input rme-2) PMID:15342467
- par-5 (14-3-3 domain-containing protein;14-3-3-like protein 1): involved in, NAS PMID:16777605
- nhr-114 (Nuclear hormone receptor 114): involved in, IMP PMID:33016879
- elt-2 (Transcription factor elt-2): involved in, IMP PMID:26016853
- gld-1 (Female germline-specific tumor suppressor gld-1): involved in, IGI with UniProtKB:G5ED29 (has input mex-3; has input rme-2) PMID:15342467; IEA
- ddl-1 (WASH complex subunit homolog 3): involved in, NAS PMID:22265419
- sbp-1 (Processed sterol regulatory element binding protein sbp-1): involved in, IMP (has input elo-5; has input elo-6) PMID:15340492; IMP PMID:16799563; IMP (has input fat-2; has input fat-5; has input fat-6; has input fat-7; has input elo-2) PMID:19936816
- daf-19 (RFX-like transcription factor daf-19): involved in, IMP (has input pros-1; has input pkd-2; has input nlp-8) PMID:12954713
- dpy-9 (Nematode cuticle collagen N-terminal domain-containing protein): involved in, IMP PMID:20126308
- mes-6 (Polycomb protein mes-6): involved in, IMP PMID:17574230
- mex-3 (Growth-regulating factor;K Homology domain-containing protein): involved in, IGI with glp-1 (has input rme-2) PMID:15342467
- atfs-1 (Stress activated transcription factor atfs-1): involved in, IMP (part of mitochondrial unfolded protein response) PMID:22700657; IGI with spg-7 (has input abf-2; has input lys-2; has input clec-4; has input clec-65; has input irg-1) PMID:25274306
- lst-1 (Lateral signaling target 1 protein): involved in, IGI with sygl-1 (has input fbf-2) PMID:32196486
- egl-46 (Transcription factor egl-46): involved in, IMP (has input pros-1; part of male mating behavior; has input pkd-2; part of male mating behavior; has input lov-1) PMID:12954713
- acr-2 (Acetylcholine receptor subunit beta-type acr-2): involved in, IMP (has input flp-18; occurs in motor neuron) PMID:23658528
- tra-4 (Zinc finger protein tra-4): involved in, IMP PMID:17011494
- mes-3 (Polycomb protein mes-3): involved in, IMP PMID:17574230
- dpy-10 (Cuticle collagen dpy-10): involved in, IMP PMID:20126308
- akt-1 (Serine/threonine-protein kinase akt-1): involved in, IDA PMID:15068796; IEA
- prmt-1 (Protein arginine N-methyltransferase 1): involved in, IGI with daf-2 (has input sod-3; has input sip-1; has input mtl-1; has input lys-7) PMID:21531333
- pqm-1 (Zinc finger transcription factor pqm-1): involved in, IMP (has input RNAcentral:URS0000602098_6239) PMID:32963007
- osm-11 (Notch ligand osm-11): involved in, IMP PMID:20126308
- atf-7 (Transcription factor atf-7): involved in, IMP PMID:26016853; IMP (happens during cellular response to metal ion) PMID:28632756
- osm-8 (Osmotic avoidance abnormal protein 8): involved in, IMP PMID:20126308
- lag-1 (Suppressor of hairless protein homolog): involved in, IMP (has input lst-1; has input sygl-1) PMID:32196486
- gldi-3 (Germ layers disorganized gldi-3): involved in, IEA; IBA
- smo-1 (Small ubiquitin-related modifier): involved in, IMP PMID:25873636
- crh-2 (CREB homolog crh-2): involved in, IMP (has input RNAcentral:URS0000602098_6239) PMID:32963007
- ftt-2 (14-3-3 domain-containing protein;14-3-3-like protein 2): involved in, NAS PMID:16777605
- nfyc-1 (Nuclear transcription factor Y subunit nfyc-1): involved in, IMP PMID:17574230; NAS PMID:17574230; IMP PMID:25873636
- nipi-3 (Protein nipi-3): involved in, IMP (part of defense response to Gram-negative bacterium) PMID:27927200
- ddl-2 (WASH complex subunit homolog 1): involved in, NAS PMID:22265419
- glp-1 (glp-1/Notch intracellular domain): involved in, IGI with UniProtKB:G5ED29 (has input mex-3; has input rme-2) PMID:15342467; IGI with mex-3 (has input rme-2) PMID:15342467
- nfyb-1 (Nuclear transcription factor Y subunit nfyb-1): involved in, IMP PMID:17574230; NAS PMID:17574230; IMP PMID:25873636
- skp-1 (mammalian SKIP (Ski interacting protein) homolog): involved in, IMP PMID:12084813
- mes-2 (Histone-lysine N-methyltransferase mes-2): involved in, IMP PMID:17574230
- skn-1 (BZIP domain-containing protein;Protein skinhead-1): involved in, IMP PMID:26016853; IEA
- fox-1 (Sex determination protein fox-1): involved in, IMP PMID:33372658
- klf-3 (Kruppel-like factor 3): involved in, IMP PMID:19427851; IMP PMID:23639358; IMP PMID:28261316
- let-711 (CCR4-NOT transcription complex subunit let-711): involved in, IMP PMID:16971515
- nfya-2 (Nuclear transcription factor Y subunit nfya-2): involved in, NAS PMID:17574230
- elo-2 (Long chain fatty acid elongase 2): involved in, IMP PMID:18424809
- sir-2.1 (NAD-dependent protein deacetylase sir-2.1): involved in, NAS PMID:16777605
- spg-7 (AFG3-like protein spg-7): involved in, IGI with atfs-1 (has input abf-2; has input lys-2; has input clec-4; has input clec-65; has input irg-1) PMID:25274306
- akt-2 (Serine/threonine-protein kinase akt-2): involved in, IDA PMID:15068796; IEA
- daf-2 (Insulin-like receptor subunit beta;Protein kinase domain-containing protein;receptor protein-tyrosine kinase): involved in, IGI with daf-16, prmt-1 (has input sod-3; has input sip-1; has input mtl-1; has input lys-7) PMID:21531333
- daf-11 (Receptor-type guanylate cyclase daf-11;guanylate cyclase): involved in, IMP (has input pde-1; has input pde-5) PMID:24015261
- tbx-2 (T-box protein 2): involved in, IMP PMID:25873636
- mep-1 (MOG interacting and ectopic P-granules protein 1): involved in, IMP PMID:12088146
- osm-7 (uncharacterized protein): involved in, IMP PMID:20126308
- cec-4 (Chromo domain-containing protein cec-4): involved in, IMP PMID:26607792; IBA
- hsb-1 (Heat shock factor-binding protein 1): involved in, NAS PMID:22265419
- fem-1 (Sex-determining protein fem-1): involved in, IGI with UniProtKB:G5ED29 (has input gld-1; has input rme-2) PMID:15342467
- sgk-1 (Serine/threonine-protein kinase sgk-1): involved in, IDA PMID:15068796
- dbl-1 (Protein dbl-1): involved in, IMP (has input lys-1; has input lys-7; has input lys-8; has input abf-3; has input dod-22) PMID:17526726
- tra-1 (Sex-determining transformer protein 1): involved in, IMP (occurs in phasmid neuron; occurs in hermaphrodite; has input dmd-4) PMID:33021200
- unc-42 (Homeobox protein unc-42): involved in, IMP PMID:11222641
- gei-17 (E3 SUMO-protein ligase gei-17): involved in, IMP PMID:25873636
- daf-16 (Forkhead box protein O): involved in, IMP (has input RNAcentral:URS0000602098_6239) PMID:32963007
- crt-1 (Calreticulin): involved in, IMP (has input unc-52) PMID:20153198
- cdk-5 (Cyclin-dependent-like kinase 5): involved in, IMP PMID:17671168
- tax-6 (Serine/threonine-protein phosphatase 2B catalytic subunit): involved in, IMP PMID:12684004
- egl-44 (TEA domain-containing protein;Transcription enhancer factor-like protein egl-44): involved in, IMP (has input pros-1; part of male mating behavior; has input pkd-2; part of male mating behavior; has input lov-1) PMID:12954713
- mdt-15 (Mediator of RNA polymerase II transcription subunit 15): involved in, IMP PMID:16651656

Genes annotated directly: involved in, IEA (41):
cec-3, oma-2, unc-43, F38C2.7, ceh-12, pie-1, sknr-1, pos-1, mex-1, nhr-85, nhr-23, pmlr-1, cec-2, sex-1, ccch-5, vab-15, hpl-1, smg-2, Y116A8C.20, klf-1, bet-1, C35D6.4, pcaf-1, hlh-3, ire-1,
scc-2, Y17G7B.18, exos-3, spr-5, dct-13, ccch-2, moe-3, lsd-1, oma-1, cec-1, asd-2, gla-3, cec-6, mys-1, lsy-2, hda-4

Genes annotated directly: involved in, IBA (18):
- cec-5 (Chromo domain-containing protein)
- cec-8 (Chromo domain-containing protein)
- cey-1 (CSD domain-containing protein)
- cey-2 (CSD domain-containing protein)
- cey-3 (CSD domain-containing protein)
- cey-4 (CSD domain-containing protein)
- chd-7 (Chromodomain and Helicase Domain protein)
- fog-3 (Anti-proliferative protein domain-containing protein)
- H04D03.2 (DUF1330 domain-containing protein;PHD-type domain-containing protein)
- hmg-20 (HMG box domain-containing protein)
- jmjd-2 (Lysine-specific demethylase 4)
- jmjd-3.1 (JmjC domain-containing protein;Lysine-specific demethylase jmjd-3.1)
- jmjd-3.2 (JmjC domain-containing protein)
- jmjd-3.3 (JmjC domain-containing protein)
- let-504 (NF-kappa-B-activating protein C-terminal domain-containing protein)
- tdp-1 (Tar DNA-binding protein homolog 1)
- utx-1 (JmjC domain-containing protein)
- Y51H7C.7 (Nuclear nucleic acid-binding protein C1D)

Complexes and other annotated entities (6):
- Atk-1/Akt-2/Sgk-1 protein kinase complex: involved in, IDA PMID:15068796
- CCAAT-binding factor complex, nfya-1 variant: involved in, NAS PMID:17574230
- CCAAT-binding factor complex, nfya-2 variant: involved in, NAS PMID:17574230
- DHIC complex: involved in, NAS PMID:22265419
- sir-2.1-ftt-2 complex: involved in, NAS PMID:16777605
- sir-2.1-par-5 complex: involved in, NAS PMID:16777605

Identifier: GO:0010468
Parent terms: is a regulation of macromolecule biosynthetic process
Regulates: regulates gene expression
Child terms with annotated genes: regulation of cytokine production (3); regulation of production of molecular mediator of immune response (5); regulation of DNA-templated transcription (1041); post-transcriptional regulation of gene expression (226); positive regulation of gene expression (146); negative regulation of gene expression (377); signal transduction involved in regulation of gene expression (1); regulation of heterochromatin formation (7); epigenetic regulation of gene expression (110); regulation of RNA splicing (62); regulation of post-transcriptional gene silencing (11); regulation of gene silencing by regulatory ncRNA (17); regulation of mRNA catabolic process (71); regulation of mitochondrial gene expression (7); regulation of protein maturation (4); regulation of rRNA processing (2)
